TAC4 (Homo sapiens): relations recorded in MSigDB transcription factor motif sets

TAC4 has its expression controlled by CEBPG; DDIT3; MYOD1; TCF3.